Relations of Homo sapiens SLC5A3 in curated interaction databases, through Pathway Commons

SLC5A3 interacts with ADORA2B (BioGRID) [PMID 33961781]; APLNR (IntAct/BioGRID) [PMID 28514442, 33961781]; AQP3 (BioGRID) [PMID 33961781]; ARF6 (BioGRID) [PMID 34079125]; AVPR2 (BioGRID) [PMID 33961781]; B3GAT1 (BioGRID) [PMID 34079125]; C5AR1 (BioGRID) [PMID 33961781]; CA9 (BioGRID) [PMID 28692057]; CACNG6 (BioGRID) [PMID 33961781]; CAV1 (BioGRID) [PMID 34079125]; CMTM5 (BioGRID) [PMID 33961781]; CRELD1 (BioGRID) [PMID 33961781]; DIO3 (BioGRID) [PMID 33961781]; DNAJC5 (BioGRID) [PMID 33957083]; DPP4 (BioGRID) [PMID 34709727]; EDNRA (BioGRID) [PMID 26186194]; FN1 (BioGRID) [PMID 19738201]; FPR2 (BioGRID) [PMID 33961781]; GCGR (BioGRID) [PMID 33961781]; GJD3 (BioGRID) [PMID 34079125]; GPR12 (BioGRID) [PMID 33961781]; GPR17 (BioGRID) [PMID 33961781]; GPR173 (BioGRID) [PMID 33961781]; GPR182 (BioGRID) [PMID 33961781]; GPR45 (BioGRID) [PMID 33961781].
SLC5A3 interacts with GPR88 (BioGRID) [PMID 33961781]; HNF4A (BIND) [PMID 14988562]; HRAS (IntAct/BioGRID) [PMID 30194290]; HS2ST1 (BioGRID) [PMID 33961781]; IQCB1 (IntAct/BioGRID) [PMID 21565611]; KRAS (IntAct/BioGRID) [PMID 30194290, 34079125]; LAMP1 (BioGRID) [PMID 34079125]; LAMP2 (BioGRID) [PMID 34079125]; LAMP3 (BioGRID) [PMID 34079125]; LPAR1 (BioGRID) [PMID 26186194]; LPAR6 (BioGRID) [PMID 26186194]; MFSD4A (BioGRID) [PMID 33961781]; NRAS (IntAct/BioGRID) [PMID 30194290]; OPRM1 (IntAct/BioGRID) [PMID 28514442, 33961781]; OR4N2 (BioGRID) [PMID 33961781]; P2RY12 (IntAct/BioGRID) [PMID 26186194, 28514442, 33961781]; PLAAT4 (BioGRID) [PMID 33961781]; PTH1R (BioGRID) [PMID 26186194]; RAB2A (BioGRID) [PMID 34079125]; RAB35 (BioGRID) [PMID 34079125]; RHOB (BioGRID) [PMID 34079125]; SLC2A4 (BioGRID) [PMID 33961781]; SLC37A3 (IntAct/BioGRID) [PMID 28514442, 33961781]; SLC5A6 (BioGRID) [PMID 33961781]; SLX4 (IntAct) [PMID 19596235].
SLC5A3 interacts with STX7 (BioGRID) [PMID 34079125]; TMEM17 (IntAct/BioGRID) [PMID 26638075]; TMEM184A (BioGRID) [PMID 33961781]; TMPRSS11B (BioGRID) [PMID 34709727]; TRIM25 (BioGRID) [PMID 29117863]; TSPAN8 (BioGRID) [PMID 33961781]; TTYH1 (BioGRID) [PMID 33961781]; VIPR2 (IntAct/BioGRID) [PMID 28514442, 33961781]; VIRMA (BioGRID) [PMID 29507755]; VSIG4 (BioGRID) [PMID 26186194]; ZACN (BioGRID) [PMID 26186194].